# pronephros

Organism: Homo sapiens
Source: Harmonizome dataset TISSUES Curated Tissue Protein Expression Evidence Scores
Set type: tissue
Association: protein-tissue associations by integrating evidence from manual literature curation
Measurement: association by literature curation

1. The primordial kidney; a vestigial excretory structure or its rudiments developing in the embryo at four weeks, before the mesonephros. Although nonfunctional, its duct is later used by the mesonephros, which arises caudal to it. 2. The definitive excretory organ of primitive fishes. (BRENDA Tissue and Enzyme Source Ontology, BTO_0001541)

Genes (710):
RTKN2, ENAH, DHX29, POP4, RIMS4, EEF1B2, PSMD8, PDS5B, PRPSAP2, POLE3, BCL7A, STARD9, ZBTB14, UPF1, USF1, ZKSCAN1, NOX3, HNRNPUL1, CNOT1, NUFIP2, TAF11, AFDN, TBCB, SSBP1, MEAF6,
NCAPD2, NUP107, UBXN7, ESRRG, TXNDC11, TRPC4, IK, VPS4B, RNF167, MBNL3, SH2D3A, PARP1, SPOCK3, HELB, OBI1, TIGAR, GPRC5C, VPS13D, ZDHHC20, DHPS, KRI1, ZBTB21, GABARAPL2, ZBTB44, SPAG9,
RSF1, SVIL, ZBTB33, SFSWAP, KAT6A, DOCK7, PSMD12, TUBA1C, GDNF, INTS3, PHYHD1, ABCF1, EHMT1, DHX9, SIX4, ELN, ZC3H13, HK1, PNN, PDCL, ABLIM1, UBQLN1, ARMC6, TOP2B, RNF19A,
RALY, POLR2J, SINHCAF, KANK2, SNIP1, BUB1, PSMB4, RFC1, CD2BP2, RANBP3, POLE4, RBM34, TBX2, FJX1, KLHL8, EXO1, PSMA7, THOC5, GRAMD1C, PSMA3, PSMD10, ARIH2, PNKD, TRPC3, SMARCA2,
TCF19, HSPB1, SPAG5, PTBP3, LRRFIP2, UIMC1, RNF20, SLIT2, YAP1, EMD, PSMD4, CPNE8, HSPA1A, SENP7, UBE3A, TBL2, ARHGAP6, LUC7L3, RIMBP2, LPCAT2, KCTD2, HPS5, SERGEF, MANEA, TPR,
TCOF1, PPTC7, FKBP4, DCK, APOL2, TPI1, ILF2, ZRANB2, WWC2, POLE, CACHD1, PCDH12, SUN2, PLAGL1, VCP, OSBPL6, PSMD3, SF3B2, KIF11, MCM2, MIER3, NPHP3, COPE, PSMA2, ZNF318,
PABPC4L, TRIM34, YAF2, CAAP1, HSPA8, DKK1, TAF1C, ZFC3H1, SMC1A, SCFD1, CASP8AP2, CCT5, DBF4, PSMD1, SLC12A4, FOXK2, GNL1, PSMD14, ETAA1, TERT, ANK3, ZCRB1, PDPK1, NSL1, NIN,
CCN4, ZMYND11, PSMB7, STUB1, PSME2, LIG1, ZNF805, KNOP1, ATP11C, RIPPLY3, UBXN4, SART1, KIF22, INPP5E, TBL1XR1, ADRB2, PSMD11, POLR3E, ZFHX3, PXN, LRBA, PACS1, KDM3A, SETX, ROCK1,
NUCKS1, PSMD6, WRAP53, BOD1L1, DENND4C, BRCA1, ARID5B, SLC30A7, IQGAP3, RAPGEF2, SRRM2, PHLDB2, SLC8A1, USP53, DCP2, LSM2, ITGAE, PELP1, ZMYND8, ABCB9, ZNF264, SGPP1, NRK, TUT7, CTBP1,
KIF20B, ABL2, TRIM2, METTL18, RO60, NIPAL1, SLC9A1, DOCK11, CCNC, YIPF3, MAP4, NACA, ZNF830, PRDM10, ZFYVE26, CEP97, PLAGL2, PSMD13, SART3, ZC3H4, IGHMBP2, ZCCHC8, PBX2, C1QBP, WRN,
FZD10, SLC38A9, CABIN1, USP10, NTRK1, MECOM, RAB43, LATS1, NHS, USP9X, ELF1, BBS12, KDM2A, ADNP, AAGAB, SMG1, PCP4, CREB1, H2AX, PPM1G, CAND2, LARP4B, ZNF24, CCAR1, APPL1,
RPA1, LAMTOR5, PTGES3, BID, RBM14, SUGP2, SEC13, NLE1, CHTF18, SNRNP27, PSMB1, SIMC1, PSMC4, ZC3H8, ZNF281, RAD23B, RFC3, POLD3, SRRT, EMP1, DCTN2, NEIL2, B4GALT4, FUBP3, DNAJB4,
CRBN, UBA3, TSC1, CREBBP, DAZAP1, ATP6V0A2, UMODL1, XPA, CHD4, CHEK1, CAND1, CBR3, NCOA5, TRAF3IP2, PTPRB, CNOT2, BCL2L11, AUNIP, RBM10, TNFSF12, AHDC1, SPIN1, SEC61B, COPS3, NPHP1,
NKAP, PSMC1, MAP2K7, EPS15, RAB18, BTF3, FBXW7, RIC8A, BRCC3, ZNF592, TOPBP1, PNMA2, POLR1G, BMAL2, ARHGEF10L, ZFPM1, PSMC5, SF3B5, TRIM32, MBLAC2, EDA2R, CTNND1, WTAP, NOSIP, ITPA,
NUMA1, SPDL1, FPGT, MOV10, ATP2B4, FREM1, ZNF12, CD46, MEST, PKHD1, DDX6, PSMB2, BCL9, KANSL1, DNAH7, TMEM161B, SNAPC3, SHPK, TVP23B, ADD2, ARHGAP35, AKAP9, KYAT3, PSIP1, MEN1,
FOXJ2, SMARCAD1, TFEC, YPEL1, NOX4, MYSM1, PSMA5, CENPT, BAZ2A, VIRMA, ATM, PRPF8, KLHL42, BPTF, ICE2, KCTD12, MAP1B, RBM15, MAPK14, SUFU, MCM6, PAGR1, HOXB6, GTF3C1, TDRD3,
LRFN1, SUMF2, RNF138, PHC2, CCN6, PSMA4, PHPT1, MCM10, NCOA7, HSP90AB1, ZC3H14, U2AF1, HNRNPF, TSC22D3, SLC4A1AP, ADSL, PPP2R5D, DDX56, DDX17, UTP25, TP53, SLC25A5, EEF1D, RGS12, TRIM28,
HP1BP3, G3BP1, ORC3, EEF1A1, PSMD7, FANCD2, PSMD2, DNAJC7, RIPK4, MED17, ZNRD2, CENPF, GTF2IRD1, ASXL2, SESN1, STMN1, CGGBP1, HSPA4, FANCI, UTP14A, ELOB, POLR2C, SPEN, DNAJB11, CIAO2B,
PPP6C, PSMA6, FYCO1, LSR, PHACTR3, EFTUD2, TENM4, SRCAP, CNOT12, ADRM1, TIPRL, AEBP2, SMARCA4, MIPOL1, RIF1, CARD19, ZBTB18, PPFIA1, THAP4, TCEAL3, DNAJB14, COBLL1, GINS2, ZSCAN22, PSMB6,
TOM1L1, CUX1, ADAR, MAD1L1, OCLN, GPN1, UTP3, UCHL5, TAF15, ZNF638, METTL3, SELENOK, PJA2, ELL, THRAP3, XPC, ATAD5, CHD7, USP28, CD19, ZBTB12, OGFR, ZNF608, TOR1AIP1, PHF3,
RBBP6, ZC3H11A, PSMA1, RAD52, HIGD1A, POP1, KHSRP, PKP2, CDK13, ORC6, FNDC3A, FREM2, PLEC, TRIM6-TRIM34, CFLAR, CDC73, ZNF335, TUBA1B, PIN1, BRCA2, PSMB3, PHF6, TACC1, TERF2IP, ZNF772,
PSMC3, ATRX, EDC4, EIF4G3, TTF1, CLSPN, RBM6, USP34, RAF1, CLASP2, PTPN3, PHF21A, EOGT, ACTR3C, NSMCE4A, UBQLN4, PPIG, AKAP12, SYNCRIP, ZBTB2, PYCR1, FANCA, TMUB2, SH3PXD2A, UBN2,
HMGA1, NFATC3, USP1, ZZZ3, ZBTB40, ARID1A, TRMT6, NAGA, NBN, XRN1, PSMC2, CSTF2, TCF12, SEM1, CLNS1A, EIF4EBP1, NCBP2, NACA3P, GTF2H5, PRKDC, POLDIP3, ZKSCAN4, GIGYF2, MRTFA, CNOT4,
HEATR1, NCOA1, PSPC1, PARD3, ANKS6, UBAP2L, WT1, MYH10, RAD50, DDX52, BIRC7, CUX2, KAT7, UCHL3, ATE1, MSH2, AKT3, NLGN4Y, SPICE1, TIPIN, NASP, PHC3, HUWE1, RBM4, CDC5L,
ISY1, DFFA, KIF2C, ARHGEF12, PSME3, RIMS3, PSMB5, NCSTN, SMARCB1, AMOT, WDHD1, CTSC, TMPO, PPP1CC, ANKRD26, CCP110, MARCKSL1, PAAF1, RAD23A, MAGED2, FAM76B, CEP170, ZNF280C, EHMT2, SARDH,
PSMC6, PALB2, INA, CDKN1B, LARP1, HSPA1B, RALGAPA1, HNRNPC, PSME1, TMEM192, XRCC3, MMS22L, SCAF11, LRRC41, TUT4, GPS1, HERC5, MLLT10, PTPN14, ZNF621, GAPVD1, PIDD1, CRTC1, ARMCX4, CRYZ,
AASDHPPT, ZNF572, PEG3, SCAF8, MDC1, SMARCA5, LSM14A, MAPKAP1, NCAPH2, AFF4, EYA3, SSH3, RRM2, UBE3C, PTGR2, NUBP2, PALM3, GGA1, MID1, PSME4, PGRMC1, TP53BP1, PCMTD1, SEPTIN6, NONO,
ZBTB10, SMC3, HERC1, KCND1, PGAP1, SLITRK6, NIPBL, KDM7A, SARS1, OXSR1, ZBTB41, LPAR3, GGT5, PUS10, RANBP9, SEPTIN11, DNAJB6, MED13L, MSH6, HSPA4L, CLTC, MAP1A, PPP1R12C, MATN4, NECTIN3,
PLA2G4F, MED1, ZMYM4, TRIM6, PER1, UBR1, FSAF1, FKBP5, TET2, SCML2
